Organism: Homo sapiens
Source: miEAA, GO Annotations indirect mature

microRNAs (130):
hsa-miR-106a-5p hsa-miR-106b-5p hsa-miR-128-1-5p hsa-miR-128-2-5p hsa-miR-1307-3p hsa-miR-150-5p hsa-miR-155-5p hsa-miR-16-5p hsa-miR-17-3p hsa-miR-17-5p hsa-miR-1827 hsa-miR-186-3p hsa-miR-18a-5p hsa-miR-18b-5p hsa-miR-1908-5p hsa-miR-1915-3p hsa-miR-20a-5p hsa-miR-20b-5p hsa-miR-214-5p hsa-miR-22-3p hsa-miR-24-3p hsa-miR-25-5p hsa-miR-2861 hsa-miR-302a-3p hsa-miR-302b-3p
hsa-miR-302c-3p hsa-miR-302d-3p hsa-miR-302e hsa-miR-3116 hsa-miR-3130-3p hsa-miR-3159 hsa-miR-3178 hsa-miR-3180 hsa-miR-3180-3p hsa-miR-3196 hsa-miR-324-3p hsa-miR-331-3p hsa-miR-361-3p hsa-miR-3615 hsa-miR-362-5p hsa-miR-372-3p hsa-miR-373-3p hsa-miR-377-5p hsa-miR-3907 hsa-miR-3918 hsa-miR-3929 hsa-miR-4252 hsa-miR-4284 hsa-miR-4466 hsa-miR-4478
hsa-miR-4505 hsa-miR-455-3p hsa-miR-4685-5p hsa-miR-4722-5p hsa-miR-4731-5p hsa-miR-4735-3p hsa-miR-4763-5p hsa-miR-4787-5p hsa-miR-485-5p hsa-miR-495-3p hsa-miR-500a-5p hsa-miR-500b-5p hsa-miR-508-3p hsa-miR-5089-5p hsa-miR-512-3p hsa-miR-516a-5p hsa-miR-5186 hsa-miR-519d-3p hsa-miR-520a-3p hsa-miR-520b-3p hsa-miR-520c-3p hsa-miR-520d-3p hsa-miR-520e-3p hsa-miR-520g-3p hsa-miR-520h
hsa-miR-526b-3p hsa-miR-548ae-3p hsa-miR-548ah-3p hsa-miR-548aj-3p hsa-miR-548am-3p hsa-miR-548aq-3p hsa-miR-548j-3p hsa-miR-548q hsa-miR-548x-3p hsa-miR-5588-3p hsa-miR-5589-5p hsa-miR-5684 hsa-miR-5688 hsa-miR-5690 hsa-miR-5787 hsa-miR-6086 hsa-miR-6125 hsa-miR-615-3p hsa-miR-618 hsa-miR-619-5p hsa-miR-6499-3p hsa-miR-6499-5p hsa-miR-6506-5p hsa-miR-6514-3p hsa-miR-6516-5p
hsa-miR-658 hsa-miR-661 hsa-miR-663a hsa-miR-665 hsa-miR-6730-5p hsa-miR-6746-5p hsa-miR-675-5p hsa-miR-6764-5p hsa-miR-6771-5p hsa-miR-6778-3p hsa-miR-6781-5p hsa-miR-6787-5p hsa-miR-6807-5p hsa-miR-6808-5p hsa-miR-6811-3p hsa-miR-6816-5p hsa-miR-6817-3p hsa-miR-6837-5p hsa-miR-6847-3p hsa-miR-6873-3p hsa-miR-6884-5p hsa-miR-6893-5p hsa-miR-6894-3p hsa-miR-7110-3p hsa-miR-744-5p
hsa-miR-7854-3p hsa-miR-7977 hsa-miR-93-5p hsa-miR-939-3p hsa-miR-940

microRNA set: organelle fusion (GO:0048284)
